Organism: Drosophila melanogaster
Source: Alliance of Genome Resources disease annotations
Evidence codes: IEA electronic annotation

Associated genes (9):
- ci (cubitus interruptus): marker via orthology, IEA based on GLI2 (Hsa)
- hts (hu li tai shao): implicated via orthology, IEA based on add3a (Dre)
- CG13748 (uncharacterized protein): marker via orthology, IEA based on SPINT2 (Hsa)
- Pten (Phosphatase and tensin homolog): marker via orthology, IEA based on PTEN (Hsa)
- CG1492 (uncharacterized protein): marker via orthology, IEA based on GGT1 (Hsa)
- Sox15 (Sox box protein 15): implicated via orthology, IEA based on Sox17 (Mmu)
- CG17636 (uncharacterized protein): marker via orthology, IEA based on GGT1 (Hsa)
- CG4829 (uncharacterized protein): marker via orthology, IEA based on GGT1 (Hsa)
- hh (hedgehog): marker via orthology, IEA based on SHH (Hsa)

Disease: biliary atresia
A cholestasis characterized by blockage of the ducts that carry bile from the liver to the gallbladder.
Identifier: DOID:13608
Synonyms: atresia of bile duct; congenital biliary atresia; extrahepatic biliary atresia; Familial Extrahepatic Biliary Atresia; idiopathic extrahepatic biliary atresia
Parent terms: is a cholestasis; is a bile duct disease; is a Digestive System Abnormalities
